Disease: generalized epilepsy with febrile seizures plus 2
Species: Rattus norvegicus
Database: Alliance of Genome Resources disease annotations
Description: A generalized epilepsy with febrile seizures plus that has material basis in heterozygous mutation in SCN1A on chromosome 2q24.3.
Identifier: DOID:0111294
Synonyms: GEFS+2; GEFS+, type 2; GEFSP2; generalised epilepsy with febrile seizures plus 2; generalised epilepsy with febrile seizures plus type 2; generalized epilepsy with febrile seizures plus, type 2
Parent terms: is a generalized epilepsy with febrile seizures plus
Evidence codes: IEA electronic annotation

Associated genes (10):
- Scn4a (sodium voltage-gated channel alpha subunit 4): implicated via orthology, IEA based on para (Dme)
- Scn8a (sodium voltage-gated channel alpha subunit 8): implicated via orthology, IEA based on para (Dme)
- Scn5a (sodium voltage-gated channel alpha subunit 5): implicated via orthology, IEA based on para (Dme)
- Scn9a (sodium voltage-gated channel alpha subunit 9): implicated via orthology, IEA based on para (Dme)
- Scn3a (sodium voltage-gated channel alpha subunit 3): implicated via orthology, IEA based on para (Dme)
- Scn2a (sodium voltage-gated channel alpha subunit 2): implicated via orthology, IEA based on para (Dme)
- Scn10a (sodium voltage-gated channel alpha subunit 10): implicated via orthology, IEA based on para (Dme)
- Scn11a (sodium voltage-gated channel alpha subunit 11): implicated via orthology, IEA based on para (Dme)
- Scn1a (sodium voltage-gated channel alpha subunit 1): implicated via orthology, IEA based on SCN1A (Hsa), para (Dme)
- Scn7a (sodium voltage-gated channel alpha subunit 7): implicated via orthology, IEA based on para (Dme)
